Organism: Schizosaccharomyces pombe
Source: Gene Ontology annotations
Aspect: molecular function
Evidence codes: IBA biological aspect of ancestor

Genes annotated directly (1):
- met26 (homocysteine methyltransferase Met26): enables, IBA

GO term: methionine synthase activity
Catalysis of the reaction: (6S)-5-methyl-5,6,7,8-tetrahydrofolate + L-homocysteine = (6S)-5,6,7,8-tetrahydrofolate + L-methionine.
Identifier: GO:0008705
Synonyms: 5-methyltetrahydrofolate-homocysteine S-methyltransferase activity; cobalamin-dependent methionine synthase activity
Parent terms: is a S-methyltransferase activity
